heterochromatin boundary formation
Macaca mulatta, Gene Ontology annotations

A process that forms a boundary that limits the spreading of heterochromatin along a chromosome.

Identifier: GO:0033696
Synonyms: regulation of extent of heterochromatin formation
Parent terms: is a heterochromatin organization; part of heterochromatin formation
Aspect: biological process
Evidence codes: IEA electronic annotation

Genes annotated directly (1):
- UBR5 (ubiquitin protein ligase E3 component n-recognin 5): involved in, IEA
